# hsa-miR-100-5p

Organism: Homo sapiens
Source: Harmonizome dataset MiRTarBase microRNA Targets
Set type: microRNA
Association: target gene-microRNA associations from low-throughput or high-throughput microRNA targeting studies
Measurement: association by data aggregation

Genes (227):
ABLIM1, ACSL3, ACTB, ACTR1B, AGPAT3, ALDH9A1, ALG3, ANAPC1, ANAPC11, AP3M1, APBA3, APEX1, ARPP19, ATAT1, ATM, ATP1A2, ATP1B3, ATP2A2, ATP5F1A, ATP5MG, ATP6AP1L, BAZ1B, BCL10, BECN1, BMPR2,
C21orf91, CAMKK2, CAPNS1, CBX3, CCNG1, CCNYL1, CCZ1B, CDC73, COL4A1, COX5A, CREBBP, CTC1, CTDSPL2, CUL1, CUL2, CUL5, DAZAP2, DCAF6, DCBLD1, DDAH1, DDX21, DEAF1, DNMT1, DOCK8-AS1, DOLK,
DPY19L4, EDEM1, EEF1A1, EGR2, EIF5A, EIF5AL1, EWSR1, FAM221A, FARSB, FBXL15, FGFR3, FLT1, FOXN2, FOXP1, FXN, GDE1, GFOD1, GNA13, GNG5, GOSR1, GRB2, GTF2H1, GTPBP1, H2AC18, H2AZ2,
H3-3A, H4C15, H4C3, HACD3, HMGB1, HMGN1, HSPA14, IARS1, ID1, IGF1R, INSIG1, ITM2B, JPH1, KANK1, KATNBL1, KDELR2, KLHL15, KPNA2, LDHB, LIN28B, LIX1L, LRRC41, MACROH2A1, MAFG, MAP4,
MAP7D1, MAPK1IP1L, MAPK6, MBIP, MED12, MITD1, MKLN1, MMP13, MORF4L2, MRPS33, MT-CO2, MT-CYB, MTARC1, MTCL2, MTO1, MTOR, N4BP2, NDE1, NDUFA2, NDUFA9, NDUFC2, NFIA, NIP7, NLRP3, NOP2,
NSF, NTAN1, NUDCD2, ODC1, ORC2, ORC5, ORMDL1, OXA1L, OXCT1, PAFAH1B1, PANK3, PAPSS1, PATZ1, PCBP1, PCBP2, PFN2, PIKFYVE, PLK1, PNRC1, PRDX1, PRELID3B, PRRC2C, PSMA2, PSMA5, PSMG2,
PTP4A1, PTPN9, QKI, QSER1, RAB33B, RAB5C, RAD51C, RAP2C, RARS1, RB1, RCN2, RHPN2, RIOK2, RLIM, RPL10, RPL10A, RPL14, RPL15, RPL19, RPL21, RPL26, RPL31, RPL36A, RPL39L, RPL5,
RPL7, RPL7A, RPL7L1, RPLP1, RPS15, RPS15A, RPS27, RPS8, RRM2, S100A10, SAP30L, SAT1, SEPSECS, SEPTIN10, SERBP1, SET, SF3B3, SGTB, SLC17A8, SMAD7, SMCHD1, SMG1, SNRNP27, SNX4, SRD5A3,
SREK1IP1, TAPBP, TCP1, TERF2IP, TEX264, TM9SF3, TMED4, TSC22D1, UBA2, UBB, UBE2E3, UBN2, UBQLN1, UBXN2B, UNC50, USP1, UTP4, VCP, VPS45, WDR4, WTIP, XRCC5, XRCC6, YBX3, YTHDC1,
YWHAE, ZNF511

Link: http://mirtarbase.mbc.nctu.edu.tw/php/detail.php?mirtid=MIRT006429
